Set: TMX2
Species: Homo sapiens
Database: Harmonizome dataset Pathway Commons Protein-Protein Interactions
Description: thioredoxin-related transmembrane protein 2.  (NCBI Entrez Gene Database, 51075)
Link: http://www.ncbi.nlm.nih.gov/gene/51075
Set type: interacting protein
Association: protein-protein associations from low-throughput or high-throughput protein-protein interaction data
Measurement: association by data aggregation

Genes (13):
SUMO2, TMX1, ATXN1, TMX3, TMX4, COMMD8, ABCC1, HNRNPU, SRSF5, CANX, UBC, HNF4A, TM9SF4
